SCC-3
Homo sapiens, Harmonizome dataset GDSC Cell Line Gene Expression Profiles

Set type: cell line
Association: gene-cell line associations by differential expression of gene across cell lines
Measurement: gene expression by microarray

High expression (328):
DTWD1, GNLY, CD163, AOAH, METTL9, ADGRG3, MMP25, ACVR1B, MLH3, L2HGDH, TLE3, CEBPE, AHSA1, POLR3B, IL1R2, MTRR, TBL1X, SLC26A4, NOD2, CCR1, RGS16, MC1R, NKG7, RNF10, IFNGR1,
EML3, TEAD3, PRKX, ASIC1, MAPK14, IL26, LY6G5C, SLAMF8, SAMSN1, GATA2, SUPT3H, SOCS3, CD300C, PGS1, SYN1, ZNF395, ADCY3, IL2RA, THUMPD2, TNIP3, RNF125, NOL3, GRK6, ITGAX, CKLF,
APRT, FCER1G, LOC440895, TREM1, IL4R, IL17RA, DYSF, WDR59, CDK5RAP2, SERPINA1, S100A8, NUP37, BPIFA1, HDC, SLC8B1, SLC12A8, GYG1, TFR2, AQP9, DNAJB12, RNASET2, ACVRL1, NECAB2, FCHSD2, CIAO2B,
LIMK2, GTPBP8, S100A9, SBNO2, GLUL, CD177, PRF1, PPP2R1A, ALPL, CYP19A1, IL33R, CYLD, KLHL3, LCAT, SEMA4D, ASGR2, PCNX1, CHSY1, SH2D2A, TIMP1, SEC31B, HPGD, EGR2, SSH1, GNB2,
FPR1, SLC25A37, ZMYND11, AIM2, GAPDHS, HCG4B, ROR2, COL16A1, HDHD5, TMCO6, LRRC61, ALOX5AP, AGFG1, TADA3, CYTIP, POT1, SLCO2A1, H3C4, BCL3, NFE2, SLC27A2, GK, THOC6, H6PD, PTPN2,
MBOAT7, KCTD15, THPO, TNFRSF1B, HCK, PRRX2, ADAM19, SOCS1, MINDY1, SRF, CSGALNACT2, HSD17B7, ALK, IL15RA, ZNF175, DUSP9, IGFLR1, IL7R, RAB13, CACNA1D, VPS8, FAM90A1, AKAP4, RBKS, TK2,
AHI1, MAP3K4, GEMIN8, S100A12, SLC2A3, CST7, DICER1, GAN, PRKCH, NME7, VNN3P, DPEP2, RNASEL, H1-6, TSC22D1, CCND3, RASAL1, CTDSP1, SPMAP2, GREM2, APOC2, IER5, ENTPD7, CNOT3, DAZAP2,
DUS2, CHST2, MSRB1, TXN2, NR1H2, LAIR1, ZNF276, TRADD, HECA, CDC42SE1, AGAP2, CLEC1B, ANXA11, KIF21B, THAP11, GZMB, KARS1, NCKIPSD, RIN3, FURIN, MAP2K6, CITED2, ACD, CD300A, AEBP1,
LIN37, MRC2, CTSB, HK3, RNF19B, BLVRA, TNS3, ADAMTSL4, SERPINB4, SLC75A1, MAPKAPK2, CDA, MRPL52, POLD1, DDX28, NFIL3, GPATCH1, ORM1, ERO1A, CYP11A1, CEMIP, MYO1F, PRG2, TNFSF14, ITGB4,
RELN, GPI, CIC, CHRD, COL7A1, IL17B, ZCWPW1, NDST2, TGFB1, MRPS14, BATF3, IL1R1, FGG, GCNT1, ABCA2, ELK1, IL18RAP, ADGRE2, BTN3A1, VPS37A, APLNR, BABAM2, PDE4DIP, CYP27B1, CAMKK2,
PFKFB3, CD101, RARA, DPYD, INTS5, RCAN2, LOC155060, DDX41, TAF11, JUNB, LIPF, RRAD, DIO2, CFH, FAM50B, ST3GAL2, FUZ, HSPBP1, JMJD6, KIR2DS2, MAP3K5, KCNA3, PCOLCE2, SCCPDH, NEIL1,
VDR, FTCD, IFITM2, TCF25, SELPLG, BYSL, TNFRSF8, C5AR2, CCDC71, ATP8B4, PRB4, HDAC4, PTPRJ, CSF1R, TM4SF20, OXCT2, F12, MYBPC2, IL13, RBM38, PRR14, OBP2A, GSTZ1, PDE4B, PLP2,
SERPINB3, GCH1, STAT5B, CYBA, PDLIM7, THG1L, ME3, MAD1L1, DDIT4, ARID5B, RAB27A, TMEM147, ELMO2, DIP2C, TNFSF10, PCGF1, DCN, VAPA, CLU, S100A11, UPB1, ARNT, CYP1B1, PSTPIP1, DENND2B,
FGFR2, SLC7A8, FGB

Low expression (183):
ZNF107, MGA, AVL9, CDC40, TAX1BP1, ZNF136, QRSL1, ZNF468, KDELR2, ASCC3, TMX4, SLC4A8, NUDT9, PHIP, CEP162, GOSR2, SNX19, ROCK2, ENY2, ATF7, AEN, OSGIN2, DHRS2, ZNF44, GNAS,
AKAP10, ZNF573, ATG5, SCYL2, CCNC, NEU3, TWF1, TFG, ELL3, ZNF268, TGFB2, THY1, PGLYRP4, CUL1, ZNF26, APC, AGMAT, MAGED1, STX5, FHIT, RWDD1, ASAP1, FDX1, ELAC2, ZNF211,
ZNF226, BCKDHB, PLCB1, FNDC3A, ESR2, POLR3F, PER3, ANKRD2, NR1D2, ZNF20, TAF2, TSPAN13, ZNF701, DNAJC10, CASP8AP2, TRIM37, GAP43, ZNF571, RALGPS1, IGHM, P2RX5, ZNF443, SWAP70, TCEAL4, MOB4,
ADH7, MKKS, WASHC5, GDE1, KIF1A, NUP54, SCML2, CYCS, ZNF510, ICE2, FH, GPR39, GALNT12, PKN2, SEC63, PHF20L1, PSME4, COPS3, CCT6A, EXOC1, ETFDH, ADGRA3, KIFBP, CSNK1G3, OSTM1,
RSPH14, CBX1, MAP2K4, TCEAL9, MINDY2, OR7E156P, SNX16, CRIM1, SPEG, MAP4K2, ALS2CL, CLCC1, MED25, CLSPN, IRAK1BP1, OXR1, ZNF43, USP6NL, ITCH, ZNF84, DERL2, HSD17B4, TAGLN3, MC2R, MAPK7,
AMBP, DOP1B, PDLIM2, TNFSF11, GPX4, COXFA4, CLOCK, MDN1, ZNF586, BFSP1, ZNF235, MAP3K7, ERCC6, CENPC, IBTK, NUP42, PRPSAP1, RAD54B, ARHGAP12, FNDC4, AP4M1, CNKSR2, JAK2, DKFZP586I1420, YWHAH,
RC3H2, FXYD3, ZNF140, LSS, SNN, UBE2W, CRYZL1, SPATS2, LYRM2, FRG1, RWDD2A, ARHGEF9, SGPP1, ZC3H15, DNAJC13, SPAG9, ZNF177, TP53, USP46, COMMD9, RAN, VANGL1, PRPSAP2, TMEM51, OR3A3,
SLC35D2, CDS2, NCOA6, DEFA4, EAF2, B3GNT3, PCYT2, PAIP1
